# Treacher Collins syndrome 3

Organism: Mus musculus
Source: Alliance of Genome Resources disease annotations
Evidence codes: IEA electronic annotation

A Treacher Collins syndrome that has material basis in compound heterozygous mutation in the POLR1C gene on chromosome 6p21.

Associated genes (1):
- Polr1c (polymerase (RNA) I polypeptide C): implicated via orthology, IEA based on POLR1C (Hsa)

Identifier: DOID:0080791
Synonyms: Mandibulofacial Dysostosis, Treacher Collins Type, Autosomal Recessive; TCS3
Parent terms: is a autosomal recessive disease; is a Treacher Collins syndrome
